# Dax1

Organism: Homo sapiens
Source: Harmonizome dataset MotifMap Predicted Transcription Factor Targets
Set type: transcription factor
Association: target gene-transcription factor associations predicted using known transcription factor binding site motifs
Measurement: association by computational motif search

nuclear receptor subfamily 0, group B, member 1. This gene encodes a protein that contains a DNA-binding domain. The encoded protein acts as a dominant-negative regulator of transcription which is mediated by the retinoic acid receptor. This protein also functions as an anti-testis gene by acting antagonistically to Sry. Mutations in this gene result in both X-linked congenital adrenal hypoplasia and hypogonadotropic hypogonadism. [provided by RefSeq, Jul 2008] (NCBI Entrez Gene Database, 190)

Genes (10):
- SF1 (splicing factor 1)
- TOX2 (TOX high mobility group box family member 2)
- COX4I1 (cytochrome c oxidase subunit 4I1)
- GAPDH (glyceraldehyde-3-phosphate dehydrogenase)
- RGL2 (ral guanine nucleotide dissociation stimulator like 2)
- ZNF638 (zinc finger protein 638)
- PDZD7 (PDZ domain containing 7)
- NAV2 (neuron navigator 2)
- CHCHD10 (coiled-coil-helix-coiled-coil-helix domain containing 10)
- LHB (luteinizing hormone subunit beta)
